Organism: Homo sapiens
Source: miEAA, miRTarBase mature

microRNAs (41):
- hsa-miR-6131
- hsa-miR-373-5p
- hsa-miR-4465
- hsa-miR-3941
- hsa-miR-8485
- hsa-miR-5197-5p
- hsa-miR-466
- hsa-miR-6843-3p
- hsa-miR-6821-3p
- hsa-miR-4789-5p
- hsa-miR-372-5p
- hsa-miR-603
- hsa-miR-616-5p
- hsa-miR-6740-3p
- hsa-miR-4421
- hsa-miR-1911-3p
- hsa-miR-362-3p
- hsa-miR-1277-5p
- hsa-miR-4733-3p
- hsa-miR-192-5p
- hsa-miR-26a-5p
- hsa-miR-190a-3p
- hsa-miR-4643
- hsa-miR-6848-3p
- hsa-miR-3663-5p
- hsa-miR-7843-3p
- hsa-miR-127-5p
- hsa-miR-371a-5p
- hsa-miR-6748-3p
- hsa-miR-4789-3p
- hsa-miR-6790-3p
- hsa-miR-329-3p
- hsa-miR-26b-5p
- hsa-miR-5699-3p
- hsa-miR-371b-5p
- hsa-miR-215-5p
- hsa-miR-5011-5p
- hsa-miR-4786-3p
- hsa-miR-6513-3p
- hsa-miR-676-5p
- hsa-miR-1297

microRNA set: RHCG
